Organism: Homo sapiens
Source: miEAA, NPInter precursor

microRNAs (1):
- hsa-mir-222

microRNA set: EPB41L2
